Organism: Homo sapiens
Source: Harmonizome dataset GeneRIF Biological Term Annotations
Set type: biological term
Association: gene-biological term associations from literature-supported statements describing functions of genes
Measurement: association by literature curation

Genes (41):
NOX1, PIK3CG, DOK2, TIE1, ANGPT4, ST14, RHOA, AKT1, PTPRB, PROC, ANGPT2, MAPK1, EPAS1, FLT4, MAPK3, DUSP5, CD14, TEK, TNIP2, AXL, FLT1, ANGPT1, TLR2, VEGFA, CBL,
ABCG2, F2RL2, RAC1, ABCC2, SHC1, DUSP4, WNT5A, DUSP1, EGFR, KDR, SERPINE1, NOS3, MMP14, CSF3, TGFB1, MMP1

Gene list: tie2
